periventricular stratum of Hb
Mus musculus (genes given as human orthologs), Harmonizome dataset Allen Brain Atlas Adult Mouse Brain Tissue Gene Expression Profiles

Set type: tissue
Association: gene-tissue associations by differential expression of gene across tissues
Measurement: gene expression by in situ hybridization

High expression (1173):
MARK2, TMEM222, PDZD8, CACNB3, IRX1, CNST, SAMD14, TNR, DSP, HDGFL2, VAV2, DCTN4, MED25, GDPD5, SMIM5, CNNM2, LAMA5, NDUFB7, CHRNB3, TAC3, ACKR2, UBXN1, SCUBE3, PRKAR2A, ARRB2,
VSTM2B, NEK7, INTS3, SCUBE1, MAP3K6, AIFM3, DNAI4, RNF114, DENND2B, SYTL1, HTR4, INSYN1, FUT7, SCRN1, CHST2, UGT2B7, WFIKKN2, ANO1, SULF1, EIF3E, FZD7, VWA3B, PRKCQ, NWD2, CDADC1,
PTPDC1, AOPEP, PNP, CLEC18B, LTAP1, KLK14, C10orf53, ZSWIM8, LRP8, NTSR2, TRIM36, TMEM131L, FANCC, IQUB, GFRA1, LAMC3, SERPINF2, KCTD8, POMGNT1, STC2, TNKS, PLCG1, CPSF6, CTSC, HFE,
TFRC, INMT, ZKSCAN5, TDO2, LRATD2, ISG20, ZMYM2, LRP6, AMIGO2, NOB1, AKR7A2, MMP8, MCOLN1, RPL13, TMEM212, PTGER1, CUBN, PUS10, AKNA, DNAH2, CSRP2, OSM, SS18, LRRTM4, NOL4L,
NCK2, NPTX2, DYNC2LI1, PRORP, CNMD, ZDHHC18, MYLK3, CTNNBIP1, MTMR1, KREMEN1, ZNF354B, GANAB, CHRNA3, DNAAF3, BARHL2, MTHFD1, HAUS1, ARFGAP2, CACNA2D4, MITF, TMEM176B, PITPNM2, ADGRF4, CACFD1, RNASEH1,
ITGB2, DDX59, ATG9B, ERMAP, NECAB3, ELP1, CFAP157, RIN3, PCED1B, EEF1A1, AKAP8L, CLEC4D, FAM220A, MED13, CENPM, TMEM87B, SLC7A11, SLC35G1, YIPF1, MYO1E, GPR139, HNRNPL, PPIL6, DALRD3, DNAJA4,
RSPO3, EXOC4, CD63, TESC, INHBE, DNAJB13, AASS, GRIK4, MNMIP1, CFAP141, PDAP1, CROCC, MBD2, ETFB, ACOX1, SOAT1, CACNA1E, PARP4, NCAPD3, CCDC13, PXYLP1, KLF13, GPR151, TNFAIP8, IK,
CDC27, PCGF6, SLC35E3, SLC39A12, ARHGAP39, C5, FADS2, BCL2A1, FLCN, FRY, TTC16, KLHL9, SORBS3, LRRC3B, STK38, WNT11, FAM161A, CCT2, KLHDC8B, DSG3, MSX1, TDRD1, MUSK, SMPDL3A, ECI1,
ZNF804B, DDIT3, DRC11, INSL6, PIP5K1A, OR13C8, FAM149A, LRCOL1, MINAR1, MMUT, CDHR4, LZTR1, SPMIP10, KRT71, ELFN1, MLF1, EFHC1, BTBD9, WDFY1, NDUFA1, PLCL1, FCSK, ZNF277, DUS3L, IRX2,
TMEM74, CTSA, LIMD1, RPSA, CPOX, TTLL8, TSNAXIP1, CFAP44, MORN2, LCA5, HIPK1, GGN, KCNMA1, SLC25A36, TICAM2, PRSS36, KCNG2, DNALI1, NUAK2, MBD3, EEF2KMT, MMP14, SRSF10, RAB4B, ZFAND6,
MAN2B2, CBLN2, LIN7C, CNOT8, WFDC1, DCST1, RASSF9, ICE2, ZPBP, SREBF1, LOC646862, ARPC2, BCAR3, C1QL2, ELOVL7, MS4A7, CPSF1, DLG3, DPP7, CLTRN, SPG21, LRRC46, GABBR1, CLEC4G, HNRNPH3,
GPR4, LEP, MTMR12, TPRKB, WAC, RNASET2, ENO4, PCNX4, SAXO6, LAMB1, SLC31A1, PHACTR2, DSTN, PAPOLG, UGT2A2, RPL26, DNAJC9, CDC37, LCTL, ENKUR, DNAH12, SLC26A11, KMT5B, LHFPL2, NUP62,
MVB12B, CABP5, RACK1, DYNLRB2, UNC79, HYAL4, ARL6IP5, NKTR, CBFA2T3, PLPP2, NPM3, COX18, CFAP300, PRRC2C, DAPK1, HSP90B1, SPEN, KDM4D, TSPAN3, LMAN1L, CIDEA, PRELP, CETN1, B3GAT1, FBXO25,
FXR2, TBCD, SH3BP4, TMBIM1, SLC5A6, SULT6B1, JAKMIP2, OPRM1, RPS14, DNAH6, SMAD5, TGFB2, CABLES1, NECTIN2, TM2D2, ID1, CCND3, CLEC14A, MED16, SRSF9, MOSMO, MAP1B, TEKT1, CFAP65, COL8A1,
MYO7A, ANPEP, GREM1, MAPK8IP3, PATZ1, DYRK1B, AK7, SYNPR, DNASE1, PIP5K1B, EDN1, HYOU1, TSN, PDLIM4, TMEM237, SAXO4, ALDH16A1, CA9, IL10RB, CD9, VWA3A, RP2, PITX1, COL5A3, GTPBP1,
SPATA18, MGAT4A, SPX, SEMA3D, RAP1B, F10, VRK1, SENP6, UBE2T, CHP2, ORAI2, CYP7B1, NEDD9, SERPINI2, TTC36, FHAD1, HNRNPF, LGALS3BP, AURKAIP1, SRPX2, TMEM176A, WDR44, ABO, IP6K2, VRK2,
GNS, WDR91, NOS2, CPT1A, NFAT5, KLRB1, SUSD2, PNKP, GPBP1, CIB1, ZMYM4, TNFRSF25, POU4F1, TCP11L2, RAD23B, LVRN, STX18, CEMIP2, PCMTD2, CDX1, EFS, RHBDD1, TBX22, RNF38, CD38,
CHST7, GLB1L3, RPS17, SYN3, LCN9, CLEC7A, OTC, CLCN1, GLYCTK, RPS10, H1-6, ADGRG7, EMG1, CYTH1, DAPP1, FAM117B, ZSCAN26, LSG1, HBP1, PDIA4, KHDRBS1, ZNF780A, ZSCAN30, C2CD4C, SDCCAG8,
BPTF, NUDT2, NRP2, MGAT4C, QRICH2, ACY3, GPR150, HMGN1, SHISAL1, OR2AG1, NXN, ZFP41, PRLR, PADI4, ABHD17C, CPXM1, STEAP1, WDR38, HTR2B, ODF1, PPP1R11, TPT1, SDHA, NPR1, ZNF608,
AHCYL2, RGMA, TICAM1, ABCA4, SIPA1L2, NID2, RAMP2, CLK4, SAMD11, YIPF3, MSS51, TUBAL3, HEPHL1, CCL25, HEMK1, C22orf23, PSMC3IP, ALDH4A1, PLTP, ETF1, CDH8, ITGA9, CEP112, TANC1, CARMIL1,
P2RY1, FBLIM1, ITCH, WIPI2, DMC1, POSTN, GLIS3, SNRNP48, TTC4, IL23A, MAPRE3, DRC1, ROBO1, MSI1, RGCC, XPR1, RANBP6, CEMIP, ERICH6B, TSPAN33, DNAH9, S100A1, KLHL22, C20orf96, SYT15,
NLRP12, BCLAF1, ZBTB20, C1QTNF2, TEX9, FREM1, DNAJC3, STRA8, CAPSL, ARHGEF25, HPDL, GRIP1, THSD7B, SENP2, ELMO2, AQP1, ANXA11, STOM, SNX9, CDK14, ATP11C, MYRFL, SLC25A41, PLCH2, MAP10,
PCOLCE, CNOT9, SDAD1, NFAM1, PRXL2A, TIMMDC1, NSUN7, HSPA4, SPRY4, FSIP1, CFAP69, ZNF18, KIF9, TMEM72, LEFTY2, MAU2, NT5C2, CHCHD4, PSMB8, GATA5, OR1D2, USF3, DCDC1, LRRC55, ZIC3,
TAOK2, TNS4, TTR, TBC1D32, UQCR11, PBXIP1, SLC27A1, CPS1, DDX18, NDUFAF7, ALPL, TRIM32, CFD, NR2C2, PABPC1, TLK1, MMD, C6orf62, PPFIBP2, EPHA7, OGDH, TSPAN7, HUWE1, EYA1, UBR3,
PGPEP1, HSD17B12, RPS15A, CCDC187, USP18, REST, NECAB2, ZNRF4, CLDN2, MRM2, ARL1, SLC24A5, STON2, AEBP1, CMTM7, FIBCD1, CFAP161, NCBP2, FSCN3, CDC23, POLL, SMARCD1, IGFBP7, CADPS2, SCGN,
TG, PRPS2, NAGPA, USP7, TM4SF20, CTBP1, GLG1, PPP1R1B, SNCG, ID3, RHPN1, SPAG16, SPINK8, SEMA6C, UBE2B, CELSR1, NRG3, MEF2D, LY6G5B, ARL4A, KLHL28, SPINT2, SERPINH1, CLVS2, EPAS1,
SMARCAL1, KIF2A, SEC24D, CERS6, ADH1C, POGLUT2, AXIN2, NGDN, ZFP36L2, PDE6C, MICOS13, IQGAP2, ASB14, FADS1, PDX1, ST18, CHST10, RTCB, MRO, KISS1R, DLEC1, RFX3, ZIC1, CFAP43, FZD10,
SLC4A5, SGK1, FURIN, C7orf25, MEIOB, MPST, TK1, DDX3Y, LBH, METTL27, IFT46, CDC42BPG, LZIC, CFAP45, CCNL1, TNFSF8, ADAMTS6, RBP1, TMC7, WDR86, PPIG, RNASE1, SOSTDC1, FCN1, CD207,
UBE2L3, PXMP4, HOMER2, IL1RAP, PPFIA2, ACAD8, KCNMB1, AGXT2, FMO4, SFI1, DNAI3, VPS50, CRLF1, USF2, NLGN3, SF3A3, TSGA10, MR1, TSPAN31, GMPPA, NIPAL2, ZNF616, TRPM3, CCDC90B, UBXN10,
CADM2, TRPV4, PPP1R10, GPR179, ENDOG, ACE, PTX4, PTP4A3, RPL22, CEP70, SEMA3E, CCR8, TOM1L1, BCOR, LBX1, WWC1, TSPAN13, MTDH, ARPC5, FARP1, CTDNEP1, CYP2C18, ALDH2, SAR1A, ANKRD44,
APIP, DCAF13, RBIS, CTDSP1, SLC25A20, RAPGEF4, TLCD2, MYF5, UTP4, ITGB5, KCTD14, CFLAR, TCTN2, DDX46, ODAD1, CCDC180, RAB21, NOP58, DDX60, PCDH9, CFAP126, RIBC2, LDB1, FGF2, RAB40B,
ACADM, MIOX, CAB39, LOC728763, LCT, NRXN1, GPD1, MARK4, AP1S3, OSBPL3, D2HGDH, HM13, ATP6V1G3, ARID1B, UHMK1, ETV1, BTBD3, FERMT2, EQTN, SLC5A8, WNK2, CCDC60, RIC1, FOXF1, PSIP1,
CCNK, GGA1, MFAP3, NOC2L, FEM1B, SACK1C, CFAP54, MARVELD1, HPN, GPAT3, STPG4, CCDC85A, IL4I1, PCDH10, OOEP, MINDY3, SALL4, RPL37, CHID1, YES1, HSPB6, GABBR2, BBS9, C4orf36, MUS81,
AP1S2, MME, PAPSS2, VPS35, HIRA, CFAP100, SYNE1, A3GALT2, SSPOP, MFN2, PNPLA5, RPL27A, STK33, PUDP, RHOA, STEAP3, SLC13A4, GRM6, AHNAK, EHD3, ATP2C1, GPS1, SMPX, CRAMP1, CYGB,
CAB39L, TMEM47, ODAD2, SMC3, ECRG4, COTL1, SSC4D, DUSP11, P4HB, PM20D2, CYSLTR1, ITGA7, USP19, SUCO, CHD1, DERL1, NOTCH3, OSR1, EGFLAM, HDAC4, RSPO4, FAT3, ATF5, KRT75, MGA,
LRRC18, SORCS2, MEX3C, NTF3, TBL1X, WDR26, EIF3L, CCDC66, HNRNPA2B1, RARRES2, SRCAP, AKR1C4, MIA, FAM234B, URB2, DEF8, FBXW11, ZIC5, TASOR, TRIAP1, CHPT1, CHIT1, DESI2, AHDC1, CLPP,
SLC39A6, EXT2, KPNB1, PGAM1, SFSWAP, AK9, NTN3, GAS6, CCDC78, DNHD1, EPHX1, ZFP37, GON4L, CRB2, PYGM, PCK1, NEK8, ALDH6A1, RBM15, SH3TC1, DVL1, FAM181B, FGF16, DUSP22, BDH2,
NOX1, TMEM108, PLAC1, CRELD2, AGR3, COL8A2, ECT2, HES2, ABRAXAS2, LOC100652824, FXYD1, LSM1, CCDC171, ACAA2, GUCY1A1, KCNK4, SKA1, TRIP6, CCDC17, GNG5, COPZ1, UCHL3, PCDHGA10, SMARCA5, NUFIP1,
KRT18, TMC8, DOK1, NEMP1, ACOT12, OTX2, SKIC8, PLS1, ATP11A, EXTL2, CLPS, GPAT4, KMT2C, MRTFA, OC90, EHMT1, TREM2, TES, CDS2, VPS13B, UBXN7, MOGAT1, ZNF585A, LRRC36, REEP3,
SF3B2, RNF215, EGF, AK5, CTNNB1, PHF5A, SLC75A1, MDM4, ZFTA, UTP18, C8B, CDK12, SBK3, SORBS1, HMCN1, SMAD4, CENPP, RGS5, FOLR1, ADCY8, STK39, CD82, NWD1, DCTN1, DCLK1,
MCUB, CA7, DGKA, SGSM2, TMEM67, C1S, MIF4GD, CAND2, MCM6, MORN1, RNFT1, FGA, MTHFS, COL4A5, DTX3, RSPH3, TBC1D9, PDIA6, ZBTB11, NEUROG2, SPP2, SAXO2, IFNE, URM1, TMEM179B,
SEMA5A, DDX3X, RING1, RRAS2, ZBTB17, MCCC1, GSTM2, PADI2, CA12, RAD51, TMEM160, FOXJ1, BRD2, EFHB, ITLN1, SH3D19, SLC15A3, RBM47, CDC14A, THSD7A, ARMCX2, FCGR2B, RILPL2, RBPMS, SPAG8,
CPNE4, EBP, IFT172, PAM, TMEM106B, GPA33, CRTAM, H2AC15, QNG1, LYST, MAP2K7, TTLL6, TMTC1, PYGO1, MZF1, SLC66A1, TM4SF1, FAM167A, HJV, XRCC2, STXBP4, AQP3, RWDD3, NSG2, MROH7,
DNAH11, RANBP10, CEP126, MXRA8, ITGB8, GATA1, VIM, RHOBTB2, QTRT1, USP53, H1-2, ANKRD23, TRMU, TEX46, HOATZ, RNH1, CNN3, CHMP3, FAM227A, GPRIN2, ERCC6L2, SHC1, UBALD2, PHC2, PRP4K,
PCDHB8, KIAA0040, ANKRD52, PLEKHM2, SNX4, MFRP, RAB43, CIITA, DNAH5, TSGA13, DXO, CARNMT1, C2CD5, KRABD3, POPDC1, MPI, LGI4, CXCR1, LRCH2, KLHL34, NLRC5, CCDC178, MESP1, PSMD14, MAP6D1,
HMOX1, CHLSN, RFC1, UBTF, FIRRM, EDDM3B, KCNS2, MUC15, PTPN14, HOPX, SLC6A19, EME1, YTHDF1, TIMM21, COLEC10, ITGA8, PKIB, C1QTNF5, MMD2, SLAMF9, KIF13A, STXBP3, MYEF2, ZNF182, CHSY1,
ZNF180, AMER3, RFTN2, BATF, IGSF5, AMFR, HERPUD1, PKIA, F13A1, DOCK7, DPP6, TP53, CDK2AP2, LRP1, HAUS5, TMEM37, STK36, FNDC9, RGS6, RNF10, PLA2R1, PDIA3, DNAH7

Low expression (434):
TMEM143, PCDHB12, TMEM125, ACBD6, METRNL, PXK, BMPER, NMRK1, ZNHIT1, NTSR1, MEFV, GDF7, DEXI, AKAP3, DENND2C, IL2RG, S100G, PEX5, TLE6, SEMA4F, TRNAU1AP, ADAM19, CERCAM, SAPCD2, ALKBH4,
PLB1, SIGLEC10, GEM, SCAMP3, TEX10, C1orf116, LOC100505478, SLC22A14, RARRES1, DLX1, GHRL, TRIM50, CIMAP2, SORCS1, NMUR1, BID, SBSN, SAA1, HORMAD2, BUD23, TGM5, SMARCC1, TMEM11, FBXL9P, TSSK2,
CDC42EP3, HOXC11, TWF1, NDFIP2, PDCD11, GRM8, PAX8, UBE2Q1, PRF1, TUBB4A, ATP12A, SH3BP5L, BRAT1, CYP4F8, PAK1, P2RY2, LRRC49, ASGR1, ANKIB1, DDX27, LAMB3, PXN, TNNT3, C3orf62, TAF1D,
OR51B6, PHTF1, FOXB1, PRRG2, CCKBR, RHCG, MMP19, MDGA2, SHISA5, GNE, SAMD3, MRM1, GFI1B, COQ5, LRRC26, AMELY, FAM199X, TBL3, ST8SIA5, PLK1, VPS72, SELE, CWC25, HS3ST1, ACTL7A,
ZC3H12D, WDR70, NPC1L1, TMEM128, BAG2, NFS1, SRGAP2, STUB1, CLDN8, PRDX2, S1PR4, IL12RB1, ZNF8, GABRP, TYMS, PPP1R14B, ECM1, ARHGEF12, RND1, VPS37A, MYO1F, FGF12, FIMP1, KDM5D, NPFFR2,
STYK1, UNC13C, COL23A1, TEX47, CD79B, DOK5, ABCB7, RAX, NQO2, LDB2, CDCP1, PLET1, MRPS18B, RRAGA, SLC36A1, MELK, ATP8A2, CCL4, TRPM2, DMRT1, MIA2, DIO2, ETV3, KIF2C, NUDT15,
PCDHB4, DYNC1I1, CCL20, ARG1, TM2D1, PRSS56, SLC34A2, MRPL45, CCPG1, TTC39B, LSM4, CLEC1B, GPR174, CHMP1A, SHCBP1, PDE4A, CCKAR, MOGS, PTPN22, SEMA4A, TMC1, STC1, CHEK1, CRHR1, FGFRL1,
FOXD3, RMND1, C21orf91, MYO5A, ADCY3, AHRR, CD300C, STAC2, MEIS2, MRM3, PRIMPOL, TNFAIP3, WDR62, MTBP, PHOX2B, CD302, TGIF2LX, ELOA, GALNT4, GJD2, DMAC2, SNU13, MTRES1, AR, CTNND2,
SAXO1, PHYHIPL, GRM4, PITX3, JMY, CTH, CACNG1, PRMT3, OR8H1, PRSS16, TRPV6, TMCO5A, RXFP1, BBS10, NSUN5, GADL1, HAUS8, COPS8, TBX15, PLA2G4B, NME1, PLLP, ACKR1, LGALS4, SYT12,
FBXO2, OXTR, SEMA4D, CTF1, PTPRT, HNF1B, FBLN2, YIPF7, TFB1M, EFHD2, GRIN3B, TNFRSF12A, RIPPLY3, SLC20A1, SLC2A3, ADISSP, SPATA21, ZNF397, KLK7, ELAVL2, SYTL5, TEAD4, CREM, DLX2, GTF2H2,
KCNA7, HMGCR, RIOK3, HABP4, FBF1, NUDT9, CHRM2, DGKK, GMNC, ATP2A3, IGF2BP2, NEK2, THRA, PNMT, TTLL1, OSER1, CASK, AP4E1, SLC32A1, KIN, NIPBL, CDYL2, PRPH, GALNT11, RYK,
TFPT, LCMT1, LAMTOR4, ARHGAP26, ABHD12, SIL1, ERICH6, RAB7B, GPT, SLC12A8, NR4A1, DLX5, NOL8, GPX6, TMEM59L, GALNTL5, OR1L6, BNIP3, DNAJB8, TRIM25, TSSC4, RPS6KA5, DELE1, SOFU1, ZNF750,
ALG14, ZNF595, SCN4A, CYBC1, GAS1, TMEM14A, SLC3A1, TEX28, RBSN, ADRB2, IRF6, CRK, ESS2, SLC17A5, F7, CAMSAP1, LRRTM3, DCAF17, TPGS2, ITGAX, PPP1R35, NAA10, PDGFA, HGF, AKAP6,
C1QL4, SARS2, IKBKB, BCKDK, TSPAN32, MOAP1, NBR1, ERBB2, BBLN, CD1D, LY75, NFE2L3, PTCD2, SHISAL2B, ESRRG, SGCD, KCNA10, HMGXB4, ZNF280C, HELQ, RNF207, EPM2A, TIMM8A, ARMH3, PDCL,
GOT1, KGD4, SURF2, AQP5, SERPINB13, HERC3, EDN3, LYZL1, PLEKHD1, ADM, RBM38, TMPRSS11E, PARD6B, P2RX3, FEZ2, ABCA1, WDR18, CORO6, SAMD15, NDUFA2, GLRB, ESRP2, RP9, GTF2H4, PIK3R5,
CXCL16, CABP2, RPS13, PFKM, WNT10B, EIF3A, TXNL4A, HOXB4, SLC16A14, GTF3C6, MPZ, GHSR, OSBPL6, SYNE4, MTF1, VDR, BACC1, CMC1, PFKFB3, ZNF654, NCOA7, EED, CAPN3, USP10, OMG,
ANKRD35, CMKLR1, ZNRF2, EID3, GPR45, NTM, TIMP4, FGF9, RUNDC1, APLN, FBRS, PDIA5, WDR11, DNM3, KLHL18, DNAH14, DNMBP, SATB1, HAPLN4, PPHLN1, CORO2A, KCNA3, TRAPPC2L, OS9, ASIC1,
ARHGAP25, SGO1, DOCK3, GAD2, GMPR2, LY86, TUT1, PNCK, CRISP2
